Mast cells, Colon
Mus musculus, singleCellBase

Subtypes: Mast cells progenitors
Papers: Trichinella spiralis-induced mastocytosis and erythropoiesis are simultaneously supported by a bipotent mast cell/erythrocyte precursor cell
Tissue: Colon

Markers, PMID 32421753 (2):
- Ca1 (carbonic anhydrase 1)
- Ca2 (carbonic anhydrase 2)
